# Chiari malformation type 1

Organism: Homo sapiens
Source: Enrichr library Rare Diseases GeneRIF Gene Lists
Set type: genes associated with a disease
Resource: https://www.ncbi.nlm.nih.gov/gene/about-generif

Genes (14):
- BMP1 (bone morphogenetic protein 1)
- CREBBP (CREB binding lysine acetyltransferase)
- DKK1 (dickkopf Wnt signaling pathway inhibitor 1)
- HRAS (HRas proto-oncogene, GTPase)
- LRP4 (LDL receptor related protein 4)
- MMP3 (matrix metallopeptidase 3)
- NFIA (nuclear factor I A)
- OTX2 (orthodenticle homeobox 2)
- PAX3 (paired box 3)
- POU5F1 (POU class 5 homeobox 1)
- RB1 (RB transcriptional corepressor 1)
- SERPINC1 (serpin family C member 1)
- TIMP1 (TIMP metallopeptidase inhibitor 1)
- TWIST1 (twist family bHLH transcription factor 1)
